olfactory placode formation
Gallus gallus, Gene Ontology annotations

The formation of a thickening of the neural ectoderm in the head region of the vertebrate embryo which develops into the olfactory region of the nasal cavity.

Identifier: GO:0030910
Parent terms: is a ectodermal placode formation; part of nose development; part of olfactory placode morphogenesis
Aspect: biological process
Evidence codes: IEA electronic annotation; IEP expression pattern

Genes annotated directly (2):
- PROX1 (prospero homeobox 1): involved in, IEP PMID:11789987
- SIX5 (SIX homeobox 5): involved in, IEA
